# lung small cell carcinoma

Organism: Mus musculus
Source: Alliance of Genome Resources disease annotations
Evidence codes: IEA electronic annotation

A lung carcinoma that has material basis in primitive-appearing cells that are smaller than normal cells and is located in the lung.

Associated genes (46):
- Atrx (ATRX, chromatin remodeler): implicated via orthology, IEA based on ATRX (Hsa)
- Atm (ataxia telangiectasia mutated): implicated via orthology, IEA based on ATM (Hsa)
- Dnmt3b (DNA methyltransferase 3B): implicated via orthology, IEA based on DNMT3B (Hsa)
- Kdm6a (lysine (K)-specific demethylase 6A): implicated via orthology, IEA based on KDM6A (Hsa)
- E2f1 (E2F transcription factor 1): marker via orthology, IEA based on E2F1 (Hsa) | implicated via orthology, IEA based on E2F1 (Hsa)
- Skp2 (S-phase kinase-associated protein 2): marker via orthology, IEA based on SKP2 (Hsa)
- Trp73 (transformation related protein 73): implicated via orthology, IEA based on TP73 (Hsa)
- Ptk2 (PTK2 protein tyrosine kinase 2): implicated via orthology, IEA based on PTK2 (Hsa) | marker via orthology, IEA based on PTK2 (Hsa)
- Axin2 (axin 2): implicated via orthology, IEA based on AXIN2 (Hsa)
- Grp (gastrin releasing peptide): marker via orthology, IEA based on GRP (Hsa)
- Foxa1 (forkhead box A1): marker via orthology, IEA based on FOXA1 (Hsa)
- Acvr1b (activin A receptor, type 1B): implicated via orthology, IEA based on ACVR1B (Hsa)
- Eef2 (eukaryotic translation elongation factor 2): marker via orthology, IEA based on EEF2 (Hsa)
- Chrna3 (cholinergic receptor, nicotinic, alpha polypeptide 3): marker via orthology, IEA based on CHRNA3 (Hsa) | implicated via orthology, IEA based on CHRNA3 (Hsa)
- Trpa1 (transient receptor potential cation channel, subfamily A, member 1): marker via orthology, IEA based on TRPA1 (Hsa)
- Fat1 (FAT atypical cadherin 1): implicated via orthology, IEA based on FAT1 (Hsa)
- Chrnb4 (cholinergic receptor, nicotinic, beta polypeptide 4): marker via orthology, IEA based on CHRNB4 (Hsa)
- Cyp24a1 (cytochrome P450, family 24, subfamily a, polypeptide 1): implicated via orthology, IEA based on CYP24A1 (Hsa)
- Mthfr (methylenetetrahydrofolate reductase): implicated via orthology, IEA based on MTHFR (Hsa)
- Hbb-bh2 (hemoglobin beta, bh2): implicated via orthology, IEA based on HBB (Hsa)
- Xpo5 (exportin 5): implicated via orthology, IEA based on XPO5 (Hsa)
- Apoa1 (apolipoprotein A-I): marker via orthology, IEA based on APOA1 (Hsa)
- Kmt2d (lysine (K)-specific methyltransferase 2D): implicated via orthology, IEA based on KMT2D (Hsa)
- Cdkn1b (cyclin dependent kinase inhibitor 1B): marker via orthology, IEA based on CDKN1B (Hsa)
- Bcl2 (B cell leukemia/lymphoma 2): implicated via orthology, IEA based on BCL2 (Hsa)
- Hspa1b (heat shock protein family A (Hsp70) member 1B): implicated via orthology, IEA based on HSPA1B (Hsa)
- Hbb-bt (hemoglobin, beta adult t chain): implicated via orthology, IEA based on HBB (Hsa)
- Pik3r1 (phosphoinositide-3-kinase regulatory subunit 1): implicated via orthology, IEA based on PIK3R1 (Hsa)
- Max (Max protein): implicated via orthology, IEA based on MAX (Hsa)
- Hbb-b2 (hemoglobin, beta adult minor chain): implicated via orthology, IEA based on HBB (Hsa)
- Rad52 (RAD52 homolog, DNA repair protein): implicated via orthology, IEA based on RAD52 (Hsa)
- Mtor (mechanistic target of rapamycin kinase): implicated via orthology, IEA based on MTOR (Hsa)
- Chrna5 (cholinergic receptor, nicotinic, alpha polypeptide 5): marker via orthology, IEA based on CHRNA5 (Hsa)
- Hbb-bs (hemoglobin, beta adult s chain): implicated via orthology, IEA based on HBB (Hsa)
- Chrna9 (cholinergic receptor, nicotinic, alpha polypeptide 9): implicated via orthology, IEA based on CHRNA9 (Hsa)
- Pbrm1 (polybromo 1): implicated via orthology, IEA based on PBRM1 (Hsa)
- Lamc2 (laminin, gamma 2): implicated via orthology, IEA based on LAMC2 (Hsa)
- Itgb1 (integrin beta 1 (fibronectin receptor beta)): marker via orthology, IEA based on ITGB1 (Hsa)
- Rarb (retinoic acid receptor, beta): implicated via orthology, IEA based on RARB (Hsa)
- Apoc3 (apolipoprotein C-III): marker via orthology, IEA based on APOC3 (Hsa)
- Csf1r (colony stimulating factor 1 receptor): marker via orthology, IEA based on CSF1R (Hsa)
- Hbb-b1 (hemoglobin, beta adult major chain): implicated via orthology, IEA based on HBB (Hsa)
- Lama3 (laminin, alpha 3): implicated via orthology, IEA based on LAMA3 (Hsa)
- Ccnd1 (cyclin D1): implicated via orthology, IEA based on CCND1 (Hsa)
- Lamb3 (laminin, beta 3): implicated via orthology, IEA based on LAMB3 (Hsa)
- Rictor (RPTOR independent companion of MTOR, complex 2): marker via orthology, IEA based on RICTOR (Hsa)

Identifier: DOID:5409
Synonyms: oat cell carcinoma of lung; oat cell lung cancer; small cell cancer of the lung; small cell carcinoma of lung; small cell lung cancer; small cell neuroendocrine carcinoma
Parent terms: is a small cell carcinoma; is a neuroendocrine carcinoma; is a bronchus carcinoma; is a lung carcinoma
